# Camurati-Engelmann disease 2

Organism: Homo sapiens
Source: Rat Genome Database disease ontology annotations
Evidence codes: IAGP association of genotype and phenotype

An osteosclerosis characterized by progressive diaphyseal dysplasia, associated with a waddling gait, muscle weakness, and severe leg pain that has material basis in heterozygous mutation in the TGFB2 gene on chromosome 1q41.

Genes annotated directly (1):
- TGFB2 (transforming growth factor beta 2): IAGP from ClinVar; IAGP from OMIM; IAGP from ClinVar PMID:25046559; 2 more

Identifier: DOID:0061230
Synonyms: CAEND2; Camurati-Engelmann disease, type 2; Camurati-Engelmann disease, type II; progressive diaphyseal dysplasia with striations of the bones
Parent terms: is a autosomal dominant disease; is a Camurati-Engelmann disease
